# hydrocortisone

Organism: Homo sapiens
Source: DSigDB
Evidence: approved drug, ChEMBL activity

Targets (6):
- HIF1A (hypoxia inducible factor 1 subunit alpha): Potency 199.5 nM
- HSD17B10 (hydroxysteroid 17-beta dehydrogenase 10): Potency 31622.8 nM
- AR (androgen receptor): Potency 14.1 nM
- NFKB1 (nuclear factor kappa B subunit 1): Potency 14.1 nM
- NFE2L2 (NFE2 like bZIP transcription factor 2): Potency 163.6 nM; Potency 29.1 nM; Potency 73.1 nM
- NR3C1 (nuclear receptor subfamily 3 group C member 1): Potency 79.4 nM
